Set: obesity
Species: Homo sapiens
Database: Harmonizome dataset DISEASES Curated Gene-Disease Association Evidence Scores
Description: An eating-related disorder in which excess body fat has accumulated to such an extent that health may be negatively affected. It is commonly defined as a body mass index (weight divided by height squared) of 30 kg/m2 or higher.. A status with BODY WEIGHT that is grossly above the acceptable or desirable weight, usually due to accumulation of excess FATS in the body. The standards may vary with age, sex, genetic or cultural background. In the BODY MASS INDEX, a BMI greater than 30.0 kg/m2 is considered obese, and a BMI greater than 40.0 kg/m2 is considered morbidly obese (MORBID OBESITY). (Experimental Factor Ontology, EFO_0001073)
Set type: disease
Association: gene-disease associations by integrating evidence from manual literature curation
Measurement: association by literature curation

Genes (49):
- ADIPOQ (adiponectin, C1Q and collagen domain containing)
- ADRB3 (adrenoceptor beta 3)
- AGRP (agouti related neuropeptide)
- ALMS1 (ALMS1 centrosome and basal body associated protein)
- ARL6 (ARF like GTPase 6)
- BBS1 (Bardet-Biedl syndrome 1)
- BBS10 (Bardet-Biedl syndrome 10)
- BBS12 (Bardet-Biedl syndrome 12)
- BBS2 (Bardet-Biedl syndrome 2)
- BBS4 (Bardet-Biedl syndrome 4)
- BBS5 (Bardet-Biedl syndrome 5)
- BBS7 (Bardet-Biedl syndrome 7)
- BBS9 (Bardet-Biedl syndrome 9)
- CARTPT (CART prepropeptide)
- CCDC28B (coiled-coil domain containing 28B)
- CEP19 (centrosomal protein 19)
- CEP290 (centrosomal protein 290)
- DYRK1B (dual specificity tyrosine phosphorylation regulated kinase 1B)
- ENPP1 (ectonucleotide pyrophosphatase/phosphodiesterase 1)
- ENPP2 (ectonucleotide pyrophosphatase/phosphodiesterase 2)
- FTO (FTO alpha-ketoglutarate dependent dioxygenase)
- HDAC8 (histone deacetylase 8)
- IFT27 (intraflagellar transport 27)
- INPP5E (inositol polyphosphate-5-phosphatase E)
- KIF7 (kinesin family member 7)
- LEP (leptin)
- LEPR (leptin receptor)
- LZTFL1 (leucine zipper transcription factor like 1)
- MC4R (melanocortin 4 receptor)
- MKKS (MKKS centrosomal shuttling protein)
- MKS1 (MKS transition zone complex subunit 1)
- MRAP2 (melanocortin 2 receptor accessory protein 2)
- NR0B2 (nuclear receptor subfamily 0 group B member 2)
- NTRK2 (neurotrophic receptor tyrosine kinase 2)
- PCSK1 (proprotein convertase subtilisin/kexin type 1)
- PNPLA3 (patatin like domain 3, 1-acylglycerol-3-phosphate O-acyltransferase)
- POMC (proopiomelanocortin)
- PPARG (peroxisome proliferator activated receptor gamma)
- RETN (resistin)
- SLC6A14 (solute carrier family 6 member 14)
- TMEM67 (transmembrane protein 67)
- TRIM32 (tripartite motif containing 32)
- TTC21B (tetratricopeptide repeat domain 21B)
- TTC8 (tetratricopeptide repeat domain 8)
- TUB (TUB bipartite transcription factor)
- UCP1 (uncoupling protein 1)
- UCP3 (uncoupling protein 3)
- VPS13B (vacuolar protein sorting 13 homolog B)
- WDPCP (WD repeat containing planar cell polarity effector)
